Term: sebaceous gland disease
Species: Homo sapiens
Database: DISEASES (Jensen lab), knowledge channel; confidence from 1 to 5
Description: A skin disease that is located in the sebaceous gland.
Identifier: DOID:9098
Synonyms: sebaceous gland diseases
Parent terms: is a skin disease
Child terms with annotated genes: steatocystoma multiplex (1)

Genes annotated directly (1):
- KRT17 (keratin 17): confidence 5, MedlinePlus
